Gene set: 12606954-table2
Species: Homo sapiens
Database: Harmonizome dataset GeneSigDB Published Gene Signatures
Study: PMID:12606954
Link: http://genesigdb.org/genesigdb/signaturedetail.jsp?signatureId=12606954-table2
Set type: PubMedID
Association: gene-PubMedID associations by PubMedID of publication reporting gene signature
Measurement: association by data aggregation

Genes (10):
- ACP3 (acid phosphatase 3)
- CLU (clusterin)
- ELAC2 (elaC ribonuclease Z 2)
- FOLH1 (folate hydrolase 1)
- GDF15 (growth differentiation factor 15)
- PAGE1 (PAGE family member 1)
- PTOV1 (PTOV1 extended AT-hook containing adaptor protein)
- SLC43A1 (solute carrier family 43 member 1)
- STEAP1 (STEAP family member 1)
- TUSC3 (tumor suppressor candidate 3)
